# MED8 (RNA polymerase II mediator complex subunit MED8)

Organism: Saccharomyces cerevisiae
Source: TFLink, small- and large-scale evidence

Targets (73):
- UTR2 (chitin transglycosylase UTR2)
- RPL37A (60S ribosomal protein eL37 RPL37A)
- RPS12 (40S ribosomal protein eS12 RPS12)
- PET100 (Pet100p)
- ROX3 (Rox3p)
- OSH7 (oxysterol-binding protein related protein OSH7)
- HNM1 (Hnm1p)
- RPI1 (Rpi1p)
- MF(ALPHA)1 (Mf(Alpha)1p)
- ADA2 (chromatin-binding transcription regulator ADA2)
- HHF1 (histone H4)
- RPS13 (40S ribosomal protein uS15 RPS13)
- RPL14B (60S ribosomal protein eL14 RPL14B)
- RPS25A (40S ribosomal protein eS25 RPS25A)
- RPL28 (60S ribosomal protein uL15 RPL28)
- ANP1 (Anp1p)
- CCW12 (Ccw12p)
- GTT3 (Gtt3p)
- RPL7A (60S ribosomal protein uL30 RPL7A)
- SEC10 (exocyst subunit SEC10)
- RPS17B (40S ribosomal protein eS17 RPS17B)
- RPL10 (60S ribosomal protein uL16 RPL10)
- TFC3 (transcription factor TFIIIC subunit TFC3)
- TRS31 (TRAPP subunit TRS31)
- REF2 (RNA-processing protein REF2)
- BUD20 (Bud20p)
- RPA34 (DNA-directed RNA polymerase I subunit RPA34)
- AGX1 (alanine--glyoxylate transaminase)
- PMP2 (proteolipid ATPase)
- RPN4 (stress-regulated transcription factor RPN4)
- RPL32 (60S ribosomal protein eL32 RPL32)
- WSC3 (Wsc3p)
- RPS24A (40S ribosomal protein eS24 RPS24A)
- PUF2 (Puf2p)
- AAR2 (U5 snRNP complex subunit AAR2)
- HOG1 (mitogen-activated protein kinase HOG1)
- HTB2 (histone H2B)
- TEM1 (Ras family GTPase TEM1)
- YEF3 (translation elongation factor EF-3)
- RPS31 (ubiquitin-40S ribosomal protein eS31 RPS31 fusion protein)
- ACS2 (acetate--CoA ligase ACS2)
- CMP2 (calcineurin catalytic subunit A)
- HTA2 (histone H2A)
- RPS14B (40S ribosomal protein uS11 RPS14B)
- HYP2 (translation elongation factor eIF-5A)
- FMP25 (Fmp25p)
- VPS73 (putative sugar transporter)
- EMG1 (18S rRNA pseudouridine methyltransferase)
- UTR5 (Utr5p)
- MRP13 (mitochondrial 37S ribosomal protein mS44 MRP13)
- SYP1 (Syp1p)
- RPL36A (60S ribosomal protein eL36 RPL36A)
- PHD1 (Phd1p)
- FBA1 (fructose-bisphosphate aldolase FBA1)
- AGE1 (GTPase-activating protein AGE1)
- TOS4 (Tos4p)
- MTC7 (Mtc7p)
- RPL43A (60S ribosomal protein eL43 RPL43A)
- HHT1 (histone H3)
- ERG26 (sterol-4-alpha-carboxylate 3-dehydrogenase (decarboxylating))
- MSS116 (ATP-dependent RNA helicase)
- RPL11B (60S ribosomal protein uL5 RPL11B)
- SOP4 (Sop4p)
- POL5 (DNA-directed DNA polymerase)
- SPO19 (Spo19p)
- NUP60 (FG-nucleoporin NUP60)
- API2 (Api2p)
- IME1 (transcription factor IME1)
- RPS10B (40S ribosomal protein eS10 RPS10B)
- ZRT2 (low-affinity Zn(2+) transporter ZRT2)
- CWP2 (Cwp2p)
- RPS3 (40S ribosomal protein uS3 RPS3)
- RPS1B (40S ribosomal protein eS1 RPS1B)
